Transcription factor: MAFK (MAF bZIP transcription factor K) (part 3 of 3)
Species: Homo sapiens
Database: TFLink, small- and large-scale evidence

Targets, continued:
HSF4, REV3L, LIX1, SLC26A11, PEAK1, SPRR5, HUNK, PRPF18, SPATA16, DUSP13B, RPS29, RXRG, UBE2Z, TRIM60, MME, ERGIC2, KAT7, PPP3CA, GOPC, MLF2, KIF20A, SLC6A13, ATP5MC2, PPP2R5C, SHKBP1,
GRM2, UQCC1, UBAP2L, RIOK2, BTN2A2, PARD3, MRRF, MMP10, CNPY2, DNAJC1, NOP16, ANKRD24, PIK3C2G, FAM81B, PCDHAC1, OTUD6B, ZNRF3, TRIP6, FAM162A, TUBA1C, CPNE1, GLRX5, VPS51, RANBP3, CEP44,
CLDND1, TTC27, JAML, NSA2, ZC3H12D, PIWIL4, GNPDA1, CCDC174, HPSE2, PCBP2, RBL1, STIM1, CCT3, LLGL1, NEDD8-MDP1, KIAA0319, SRRT, BICD1, POU2AF1, RPL27, SERPINB2, SELPLG, HOMER2, CALCB, SLC7A11,
ARHGAP19, UQCRB, RIOK3, CTCF, TRAV16, NCAPG2, LMBRD2, SZRD1, RAB6A, TEX10, CYP1A1, PPM1A, LTBP3, CFTR, CDK11B, SMIM35, POLA2, KDM5C, GOLGA2, OAT, RPL7A, TMEM107, INTS6L, HMCN1, ALPL,
SYCE2, DUSP19, MRPS30, ALOXE3, ANKRD13C-DT, YLPM1, RND1, GUK1, RAB23, UBE2Q1, ATG14, TRIM4, GALNT3, THEM6, SH3BP1, DHX36, EPM2AIP1, DQX1, UNC93B1, RAD51, NLGN2, NUAK1, SP140, TMEM150B, ZMAT1,
TAGAP, ARL14, BTBD9, PARVA, ARHGEF38, ALDH4A1, EPB41L4B, UPF3B, NAA80, COL8A1, IGF1, IGLJ1, SUGP1, NMRAL1, TLR4, ZNF286A, TBC1D24, ACTR3, UNC45B, TTLL5, SOCS7, OTULIN, TMEM178A, SNX11, NFKBIB,
ATF6B, DMTF1, MSANTD3, PCSK7, KIAA1191, PAK4, ERAP2, SNX19, UTP15, NUDT13, AKAP8L, FAM168B, ATXN2, SRSF9, DNAJC17, THAP4, NCAPG, WDR31, SLMAP, LETMD1, TRMT10A, IL19, CEP290, LXN, BRMS1L,
GPANK1, POMK, NDRG1, CRPPA, NFX1, GNB5, EVI2A, RUSF1, SATL1, ZDHHC13, PAIP2B, RFXANK, CEBPZOS, SAXO1, SLC39A8, PDIA3, GPR176, IFI27L1, TMEM69, PDLIM3, GAL3ST4, PQBP1, TINF2, CLTCL1, RPIA,
MARCHF5, SECISBP2L, RBP1, KDSR, ZMAT4, SMPD4, SH2D7, OAZ3, ASNS, NCOA3, ANKRD44, XPNPEP1, SLC25A16, ADM, DSC2, DNAH10, MED25, ULK3, NVL, FOXS1, TAGLN2, ZKSCAN8, ACKR4, NRG4, ZCCHC2,
TRAJ23, GAN, SPATS2L, MTRES1, CCS, TEX15, CLN6, TATDN1, TSHZ2, COPS5, MYH15, HNRNPLL, ZNF18, TMEM154, KIN, MRTFA, FAAP100, RPS6KA5, FAS, TMEM236, SEH1L, C1orf105, LRP1, OMA1, KYAT1,
MT-ATP6, DBR1, MGME1, BLOC1S5, LRTOMT, NEFH, C1orf232, TRA2B, IL21R, GON4L, RALGPS2, MAN1C1, BAZ2B, CIRSR, WWC2, UPF2, PLD3, RHOH, ZNF561, LTBP4, DENND1B, RB1CC1, CAMKMT, EEF1E1-BLOC1S5, VKORC1,
PRKAG1, NAA60, WNT5A, ECM1, STMN1, FARSB, DIPK1C, CACNB3, ANKRD33, SLC30A8, USP14, STS, CSRNP2, HSCB, ATP6V0D1, RHPN1, DMXL1, KMT5A, CYBA, KANTR, CLEC16A, ZBTB39, TRAV34, FAM219A, MEX3B,
RNF168, UBE3D, CD59, KCNK6, AMOT, XRCC6, PDSS2, RABGGTA, TTC4, EIPR1, TOX3, OR51B2, TTC14, TEX261, ZNF384, KHDC1, SLC25A46, TBXAS1, RARS1, SRFBP1, FAM107B, SYPL1, MRPS35, RELL1, KMT5B,
OSBPL7, GALNT5, POLDIP2, SLC10A7, PHF1, RHBDD1, MMS19, CCT6A, KLHL40, UROS, SORT1, MYO6, ZFP14, ABHD5, NUP98, TMBIM4, NAA15, SCN8A, PCDHGC5, CCDC141, DDC, HMCN2, RBM12, FOXM1, HACD4,
RANBP10, OSTC, HDAC5, PEDS1, GMEB2, RPS6, PHKG2, CENPI, AGPAT3, GSTO2, TTYH3, PHKB, BLOC1S1, H2AC12, TSLIG2, CAPS, SLA, CCDC88B, SLC38A6, STAT6, TSLIG3C, PCNX3, KMO, NCK2, RAP1B,
MSMO1, ATL2, UBOX5, TMED1, EPS8L1, SERTAD4, HELLS, NUP214, KIAA0232, TOR2A, PA2G4, KCNA3, TVP23B, F2RL2, MEF2C, CSNK2B, H2BC3, TNFSF8, SLC25A38, SDCCAG8, OR52I2, CLOCK, TSPAN19, COPS7A, CAPN8,
THAP11, SKIC2, SATB1, SDHA, PIAS2, TXNDC17, POLD4, P2RY8, DECR2, FABP5, WDFY2, IGLV7-43, USP2, DDX18, CDCA7, DCP2, HOXB4, PPIG, MATN3, YIPF1, PRPSAP1, C1S, USP18, TXNDC16, WHR1,
RTRAF, UBE2I, SERPINA3, ZNF480, ZMYM2, PKIG, MUTYH, GSDMA, MATR3, MTFR1, PTPA, CALM2, SUMF2, MRPL16, APBA3, ZNF785, TMBIM6, DNAH9, SCRIB, DENND5B, ELOB, MIMS1, MED7, SLC25A22, RRM2,
TMCO4, STAT4, SLC25A23, PPP1CA, RIPK3, FAM135B, PELI2, GSTA1, TUBGCP6, ACOX2, IMP4, LUC7L3, MGLL, ANKZF1, KCNA1, ENAM, FAM193B, NUP205, NAGK, WDR45B, HAVCR1, DVL2, GRM8, ATP5PB, CSPP1,
MLLT3, OS9, VPS13D, USP21, COASY, TRAJ7, ABRAXAS2, CDC37, ANKRD13C, TMEM52, EVA1A, RNF128, TXN, DENND2D, CLCF1, SCGB2B2, RPL26L1, GIMAP6, FNBP4, EEF1AKMT4-ECE2, NCF2, SEC31B, C9orf78, TNNI3K, GH2,
DYNLL1, TTYH1, BCS1L, RAB31, TXNL4B, ZNF562, VPS39, SCUBE2, DARS1, PEX7, STK16, GSS, C2CD4C, SLC24A1, MRPS34, GINM1, MRPL15, NPHS2, SLC8B1, SNORC, NECAP2, RPS27, RPP14, XPOT, ITPR1,
TMEM79, DNAJC8, PEX12, SMG5, PIK3C2B, CES2, NRCAM, PHF10, B3GNT5, MMP14, LYN, PNPT1, CASTOR1, MRPS2, GRWD1, RPS15, ARMC2, RNF215, EIF4ENIF1, ANKRD11, CD70, SENP1, AMN1, PNISR, CHRNA6,
RNF213, TRBJ2-6, CCDC89, KLHL9, ARMH3, SIK2, DCUN1D5, HACD1, KLHL13, GPR63, OGT, NPHP1, CCDC158, FOSL1, SNED1, TOMM7, NDUFAF1, ZNF572, ATPAF1, ZIK1, NAXE, APPL1, RAB20, HLA-DPB1, NDUFS6,
APRT, ZMYM5, DCAF8, MTF2, NLRC3, HOXA6, TOLLIP, SMIM19, MYH9, SRPRA, BRD8, LAX1, QPCTL, MAN2C1, MIIP, CSTF2, MPND, DUT, CEACAM4, NFU1, FAM174A, FHIP2B, BEST1, SARAF, GIT2,
USP10, ZC3H11D, DRC3, FEZ1, ZNF470, BCL2L12, ITFG1, IL1B, OR10J3, GRTP1, TRIB1, AEBP1, KCNA7, PLEKHH3, SDHB, OR56A3, EDEM3, YOD1, STT3B, ZCCHC24, CCN5, ABCA5, PLPP5, TAS2R40, C8orf33,
CCP110, ANO6, CDK19, DPH1, POLR2L, OFD1, LIN52, ZMYND8, ARHGEF17, MESD, VSIR, PHC2, ADD3, NPHP4, PTRH2, RANBP9, MED27, RBM39, TRIM69, MTERF4, DEXI, IGFBP4, CLIC2, PDE8A, XRN2,
TCF25, NDC80, SRPRB, LRRC34, GNE, PPP1R36, MINPP1, SLC7A9, TRAPPC1, PEX6, TEX19, KPNA7, CRISP1, COPS3, SOCS5, WDR45, RBCK1, RDH10, ZFYVE27, STXBP1, P2RY14, CHD6, PPP1R11, RFC4, PSMD13,
CERT1, DCAF10, TM4SF19, IL22, ACTG2, PDZK1, OXA1L, IST1, FOXA1, HSPA5, NDUFAF8, WDR47, KLHL42, ATP6V1C1, KRTAP4-4, TNFRSF8, RNF227, TARS1, BET1, ZNF213, CNTNAP4, APOL6, EPS8L2, ASB8, MNMIP1,
COQ4, TMEM184B, VASP, NARS1, PNO1, HMGN5, SLC25A45, FAM81A, GKN1, USP38, LMOD1, TMEM106A, PABIR2, BHLHE40, RPL10, ATG101, POLE3, RNASET2, ZNF701, MAF1, TMEM92, ARPC3, MEI1, DCAF5, DLX2,
NONO, RBMXL3, MZF1, TTC29, RPTOR, TESK2, PDCL3, BKGD, IGLV1-47, BRD2, C2CD2, ZNF57, ZCCHC17, HOOK3, PXN, UBA52, AKR1C3, TMEM212, CYB561D2, OTUD5, NACA, ZNF217, IGFBP1, LIN37, MEPCE,
BRI3, IGFL4, ZC3H11A, ZNF446, OSGIN1, ZNF839, RPL3L, E4F1, DBP, LACTB, GPC3, ALKBH7, AURKAIP1, SLK, ITGAV, TEX14, UMAD1, RPL18A, VPS36, TUSC3, METTL17, XRCC1, USP27X, POLR3F, LAMB4,
PTEN, ZNF7, RGMB, SEC61G, PIK3IP1, TMED7, TASOR2, SULT6B1, DLAT, MAPKBP1, YWHAQ, PRKAG3, HCFC2, B3GALT6, RNF183, VTI1A, SEZ6L2, TAMM41, DECR1, NNMT, CEP104, PTBP3, LMTK3, NUP88, COIL,
BNIP1, RSRP1, ZNF266, BLCAP, ATE1, HK2, LIN7C, EHBP1, ATAD3A, CCT4, MSRA, C5AR1, SLC16A6, NCBP3, FAM218A, TBC1D15, ZNF703, OSTF1, ZNF19, SDHAF3, FOXP4, NAXD, LDLRAP1, CDC23, SLC18B1,
PHACTR1, TBXT, TMEM168, DBI, GMPPA, KLHL20, DLL3, ZNF33A, COQ10A, SNCG, TDRD7, DTYMK, DSCAML1, SUPT20H, TMEM115, EOLA1, NXN, PLOD2, KHSRP, ATP5MJ, SBNO2, RAD9B, CD180, MLH1, CNOT4,
GH1, MRM3, MBD6, RCSD1, NR2E3, EIF1AD, NUMB, ZFYVE1, PRKAB1, MGAT5, OSM, LOX, KIF1C, ZNF367, AHCYL1, TTLL3, ATG16L2, PIGN, PLS3, TUT7, TCF19, ACE, STKLD1, CMSS1, VSIG1,
USP6NL, RFWD3, PTPN3, CLINT1, ZNF584, GBGT1, GLYR1, EIF2B2, HELQ, EOLA2, SANBR, IGLV5-48, TTC1, DHX16, SDK1, HACE1, SART3, AURKA, PRRC1, DHX33, RASAL3, ETFDH, ANGPTL6, LY96, LLPH,
OGFOD2, EHHADH, WSB2, IL26, HOMEZ, SPAM1, PSMD12, POLR1F, LITAFD, LRRTM2, MED22, RNF113B, ZFP36L1, KIF1B, SLC2A4, PRLR, ZNF485, ZNF678, SAV1, POLR1B, GAS2L3, ARL15, REEP3, TMEFF2, HERPUD1,
ZNF546, SCAND1, CBR3, TNNC1, SQSTM1, PTK2B, SLC5A11, NUTM1, SYVN1, DYRK3, PGM1, H2BC14, PTPN9, SACK1H, NICOL1, ZNF34, FLYWCH1, PLAGL2, EEA1, ABHD1, TFF1, LRTM1, EHMT2, MTFP1, IRF3,
DDX3X, ZNF737, C8orf58, GLI4, CENATAC, DOCK5, PTBP1, CIRBP, BRWD3, RPS14, BCO1, RIMKLA, CTH, UBXN2A, LIG3, PLAG1, PRPF40B, WIZ, SLIRP, TTC17, ZNF593, LBR, PRKCSH, MGAT2, EPGN,
JDP2, TASOR, ARL11, CELSR1, ICA1L, COQ7, FGD3, CHMP2A, SLC20A1, PANO1, SLC25A15, CALR, TMEM106B, ARHGEF26, RBFOX1, TMEM97, MYOT, FNDC5, GPRC5B, KRTAP12-1, NELFA, USP9Y, UQCRC2, GMIP, TOGARAM2,
SYNRG, UBXN6, ZNF75D, PCYT2, H2BC17, KPNB1, TMEM205, RALB, SCNN1B, RPRD2, SERPINI1, KCTD21, OGFOD3, SARDH, FDXACB1, GNL1, METTL3, STARD7, TXNRD1, TXNDC12, CAPRIN2, RPS6KA2, GSTA4, UQCC2, TRIM32,
KLHDC4, CFAP53, ADGRL2, WT1, EIF3J, AFMID, PRKCE, MAGI2, KLHL15, FIZ1, POLR3E, H2AC6, GLCCI1, ARHGAP1, YIF1A, ZSCAN2, CLASP2, TYROBP, SEPTIN7, UNC80, HCFC1R1, C2orf68, MAN2A2, ACVRL1, PPIF,
TCTN2, FOXN3, LRRC20, SUPT4H1, KIF21A, CHMP4A, POLR1H, HPS3, BDH1, ANAPC10, LSM4, HLA-DMA, NAP1L1, PITRM1, TRAV25, RNF139, MYOCOS, DCHS2, SPAG4, TMEM140, GRAMD1B, LIX1L, DCP1B, ANAPC2, PCDHGB1,
C19orf44, VIPR1, GDF5, ZFAND2A, MED16, SMIM7, MYPOP, NRROS, PRH1, RO60, VOPP1, STAG2, ZNF407, DARS2, TTC31, SAR1A, RBIS, ATP5PO, HIBCH, CST11, CATSPERD, LIPT1, TSC22D1, NDUFB5, ZSWIM3,
IGLV3-9, INO80, HSPA1A, UQCR10, PIGC, FCHO2, CCDC124, NDUFA7, CNTRL, MLH3, DPP4, ADAM15, CHPF, TBC1D5, PECR, VXN, ENTPD6, ILRUN, PTCHD4, CHTOP, PLEKHA4, ZNF428, ZNF511, GPR39, SDHAF2,
SPIRE2, TBX20, TMPRSS2, C6orf132, MAFA, GTPBP3, ARAP2, LRRN2, PLN, ATP6V0E1, NGRN, CPS1, METTL21A, NEURL2, DUSP6, TMEFF1, TMEM160, USPL1, ZNF699, RFX2, PDHX, ATG12, PRKAG2, RAD54L, TICRR,
PHLDB1, ST3GAL6, GSTP1, TPMT, CRTAM, RFFL, STXBP4, ATP6V0C, ZC2HC1C, EMSY, GTF2H4, IFNE, CIITA, EEF1AKMT3, STK39, HMOX2, ERAL1, WIPF2, RPL8, PDCD1LG2, MZT2B, NT5C3A, CEP68, SNX12, OR8J1,
CTC1, PHKA1, MUC12, SPAG17, CHM, AGPAT1, XXYLT1, POLR3H, SCN9A, LAMP1, BLTP1, H1-8, CUL5, NIBAN2, KIF3A, ARHGAP11A, XTBD1, C1orf116, GCC2, PTGIR, WWP2, RCHY1, GPC6, ATP5MF-PTCD1, CREB3L2,
EI24, COMMD1, PIGL, NEK11, BTG1, CD2BP2, TBCB, IRF8, ZC3H15, KIF20B, ITGBL1, PEG3, STAM2, CCNB1IP1, IGLV10-54, GP5, VPS26A, COL28A1, PYM1, PWP1, ABCB6, ASAP1, APOL2, AP2A2, INTS5,
FAM78A, DAND5, CUL9, CDK9, OSMR, CREB3, WDR89, BUB3, GTF2A2, ZNF609, RPL29, UCHL5, ISCA1, ASXL1, ZMYND10, TRMT1, IRAG2, ZW10, RCC1, NUP62CL, NT5C2, B2M, RPAP3, THAP2, MLF1,
ESRRA, ASB9, PLEK, PTPN22, TM2D3, EPS15, CAPRIN1, HM13, TRIM39, HOXB8, C8orf44, RPS28, COA3, MRPL3, C2orf69, AZI2, LMTK2, RPL13A, FLI1, SLC25A3, CLCN7, KRTAP20-2, BBS5, PGCKA1, EEF2KMT,
C20orf96, SNAPC5, ATP5F1B, NINJ2, PDGFB, PARN, COPB2, ZBTB41, BCDIN3D, SLC25A40, RER1, C1orf159, CNOT7, SLC11A2, LAMTOR1, LHFPL2, STRN, ARL4D, PDCD4, SLC25A20, RBM4, ME1, KIR3DL1, FOXN2, KRCC1,
AGMO, IFT20, SV2C, SMYD3, NUCB1, SCARB2, AHNAK, CC2D2B, SOCS4, TRIM63, NAV2, MAK, NLN, PDHB, UHRF2, LLGL2, NPAS1, LMBR1, CLEC7A, KDM1B, CCNT2, INO80B, VAMP8, PDHA1, RFXAP,
SEC13, FBRSL1, HLA-DPA1, RAB34, CAPS2, FBXW5, IQGAP2, PPM1L, ATP2A2, IGLV6-57, NUP210, DCTN6, SYCE3, RIMOC1, TBC1D23, GLI1, PKMYT1, GPATCH3, TRAK2, GBA1, ESCO1, ZNF688, ESAM, GABPA, SCAF1,
CPT1A, ITPKC, TFG, SRBD1, NBEAL2, SUPT6H, C18orf54, SRGN, PPP6R3, LARP1, BRCA2, GPRC5C, CSGALNACT2, EML6, NCOR1, CBX1, C1QL1, FNBP1, DYNC2H1, PDP1, FZD3, LMLN, GAB2, TRAV40, APAF1,
BRF1, ZSCAN31, FBXL3, P3H2, MED24, TOP1MT, GPNMB, SH2D6, PGR, MIGA2, RABGAP1L, PPM1K, SYTL2, GSTCD, MANBA, KLKB1, XYLB, MAP3K7CL, HS3ST3B1, GTSF1L, LGI2, PITPNM2, FAABTP, IGF2BP3, SEC31A,
ZNF133, PRDM13, CDK10, PLCXD2, C1RL, NDUFB10, PPM1F, LAD1, LAMP2, WDR81, NEDD9, NDUFB9, ATP13A1, DPM1, TRIM27, MAN1B1, BBIP1, CROCC, EMC2, PDZK1IP1, RBM12B, SASS6, VPS28, NMNAT3, ACSL3,
CALCOCO2, MMP13, STK38L, BNIP3L, DCAKD, PMFBP1, MAP1S, CDK1, RTEL1-TNFRSF6B, RSPH6A, NHEJ1, RERE, BCL2L14, ARID1B, TIMM29, SMUG1, GNB1L, NSMF, COL6A3, USP39, NOP10, NTAN1, LYAR, APC2, MORC3,
VIT, PAX9, ASIC5, EFNA1, FBXO5, TAF4B, SNX13, IFT27, TRAJ12, HADHA, DLL1, DAD1, TMEM238, RAB11A, PAK6, VSTM5, TUT4, RPP38, KATNAL1, WAC, ATP5MG, LCLAT1, CEP295NL, ERLEC1, GPR18,
RUNX3, BIVM, FGFBP3, C2orf92, PDLIM5, DCK, RIOK1, SALL2, LDAF1, IDI1, LTB4R, TMEM242, LMO7, CIDEB, TALDO1, ZNF551, TMEM167B, FOXN4, RNF43, EPN1, MCM8, RAG1, WDR36, ENY2, GBE1,
MRPL10, PCMT1, SIN3A, TIMM13, KIF3B, CHTF8, FNDC3A, RINL, SUCO, BTK, ARV1, ZNF649, FBXO45, MAP3K4, ELP3, ANK2, NDUFS4, HPS4, PHRF1, DMXL2, ANKRD60, TOR4A, PBX1, GBP1, BDNF,
LONP1, NADK2, RPL17-C18orf32, PDE4A, MORN1, IRGQ, PRMT3, PHAX, H2AX, TTF2, LMBR1L, ANKRD17, ADAMTS12, APOBEC1, CLDN2, RBM17, BCAS2, LTA4H, ZNF3, PAPPA, TRIM28, RPS5, ASNSD1, DYNLRB2, ERICH3,
ZNF337, CCN1, VPS35L, DUSP16, TRAF3IP3, LRFN4, SMAD1, TEX2, CORO7, OXNAD1, PAOX, INPP4B, PSD3, WDR19, ZDHHC24, COLQ, CASZ1, IQGAP1, SLC35G6, MARCHF4, SDF2, TFEC, RIDA, RRP36, NPC1,
TAF1D, MMADHC, IL31RA, ADGRF3, PIMREG, INIP, CARD6, CDC16, MTURN, SGTB, CAPZA1, ITGB8, SMIM23, ABCC1, DENND2A, ZNF385B, PPFIBP2, OXTR, TMPPE, POGK, CTBP2, LRRN3, ARPC2, SYNJ2BP-COX16, APBA1,
TSC22D2, KRTAP5-9, MKNK2, PLCG2, TOX4, AASDHPPT, CSH2, OR2V2, KY, TAS2R14, SACK1B, PTGES3L, TBC1D2, ENKD1, STBD1, NHLRC2, ACTRT3, HNRNPK, CHID1, YIF1B, BCAR1, COMMD2, ANXA3, PATZ1, SLC28A1,
FBXL9P, PPAT, AKAP8, ZBTB22, TCEANC2, CCDC192, TNP2, UBE3B, TRGV1, MTPAP, MOGAT3, CDK5, ZNF778, SDHAF1, DAW1, BLVRB, SNU13, HSF1, POP7, AGL, SH2D5, HACD3, RSL1D1, GGCX, TRAV5,
WDR6, CLDN16, RPS6KC1, PRAC2, RPS3A, GAREM1, CCDC28A, GRAMD1C, CASTOR3P, MYC, RBM26, NFKB1, GNB2, KRT13, GALK2, ARL1, FCSK, KAT5, PPFIA4, RBM42, CFAP57, RCE1, NRGN, COQ8B, MED8,
GPR183, RAE1, RPRD1A, SPATA9, OR51J1, PPP1R3C, KMT2C, HOXB3, KCNH1, B3GAT3, KALRN, MAPKAPK3, OGA, SMAD4, H1-2, LMNTD1, SCYGR1, TMIGD3, KRT3, ARHGEF18, ZNF354B, FBXO38, PRKD1, PMP22, ANKRD36B,
TREML4, GPX7, SV2B, ELMOD2, CHLSN, KLHL8, NKIRAS2, TFR2, MRPS23, OR1F1, CDKL5, BAIAP3, ZNRF2, TRIM2, TLR1, PEX11A, VPS29, TRAV13-2, TRAJ5, PARP6, HARS1, SEM1, CDCA3, TSR2, ABCE1,
FTSJ3, TIMM10, NRBP1, AWAT2, SLC35G4, CCKAR, CASP7, SAMD9L, USP43, ROBO1, SBDS, SERPINI2, RNASE4, MRPL33, SLC7A5, PEX26, WASF1, FCRL4, FOXP2, GTSF1, PARK7, CAMTA2, CDKN2B, GTPBP4, MET,
PLCD1, SNX18, SLTM, ILK, PCCB, C1orf122, IRF9, PARP14, OR4K17, CIAO2B, SLC38A9, CS, ACTN4, NRG3, ADAT3, SUGCT, MED9, ADORA1, GAS2, TRIM68, TRMT1L, ARL6IP6, SLC39A6, RGS5, UCHL3,
RAB11FIP3, AIDA, CRIM1, SRP54, SOS1, FOXO6, PSME2, H2BK1, COXFA4L3, S100PBP, LRBA, ATP2B1, MDP1, GRAMD1A, CD84, DEF6, TIMM22, GPAA1, CBFA2T3, BOD1, NFIC, CRHBP, CCDC51, H2AC7, GLIPR1,
SMPD1, ADAM17, FANCG, NPC2, HOXA11, VWC2L, EPCAM, DNAJC2, VEGFD, TNFRSF21, CIAPIN1, NUDT15, TRIAP1, UBR4, NEURL1, SCRT1, TVP23A, FBXO2, STX2, CHAF1A, PCNX1, ZNF709, ATXN7, C19orf85, ZNF324B,
SLC34A1, COPE, KRTAP4-7, EML3, RNF115, KRTAP2-3, C19orf25, NDUFAF4, MRPL39, NKAIN4, VWA8, KRT5, CILK1, IRS1, ELL2, SEMG1, LDHD, ZNF587B, NECAP1, TUBA4A, COPG1, MRPL19, P4HTM, SKIC3, SNAPC4,
ZNF548, NR4A3, MRPL24, TUBA1B, OAZ1, GOT1, DZIP3, SGPP1, NACC1, PPP2CA, GADD45B, TACC2, HAVCR2, LRRC7, SNX29, PPARA, CHRNA1, TTBK1, SCARB1, RNF187, PDE6D, C10orf90, GYPC, CD48, SPAG8,
ZNF850, MPV17L2, ADSS1, TMBIM1, SELENOI, CAPZB, ATAD2, DPF1, CHMP3, YJU2B, TRAJ9, PGAP4, SGSM3, RFX3, SLC2A8, CEP78, ASPM, GRM7, PPP1R7, SF3B6, AAAS, TRBV5-1, MRFAP1L1, SFXN2, CLDN25,
ST3GAL3, RBPJ, SLC7A13, CWC25, FAM161A, NFKBIA, FGFR4, DBNDD1, TDP2, TMEM219, DPYSL2, ACTL10, AGR2, LRIF1, TPK1, SERPINA10, WIPF1, GLB1L, BANF1, KLF13, LANCL2, LSM8, GPSM3, NSD3, RHEX,
KLHL6, MMP7, MLXIP, ENOPH1, GNB1, TAX1BP3, XPC, KBTBD4, SMOX, DLEU1, GOLPH3L, SUMF1, KRT10-AS1, MIGA1, SREBF1, ZBTB38, TOP3A, ATOSB, PTPRQ, KRTAP2-1, NUBP1, TIMM17A, RAPGEF2, KAT2B, CDK12,
LIME1, COG2, DCUN1D3, OTUD7A, PRPF6, EEPD1, GABARAPL2, RAPGEF6, LRRC59, NRBF2, KRT6B, NMBR, BLZF1, RABIF, RBBP6, CPEB3, DIS3, MARF1, SLC12A2, TFB2M, ITGA4, RPL41, RALBP1, KCNH2, LNPEP,
RNASEH1, TRIM24, CXCR4, ZNF687, ARNT, C22orf46P, OTOF, ITGA3, AP1B1, RP9, FDXR, TNIP2, SNX16, ACTR3C, HAUS2, HAGH, ZBED11, RTL10, RNF114, CWC22, ZNF653, NOCT, LONRF1, ANAPC13, DPY19L4,
GPR146, AMELY, CLTA, OAS2, GLB1, THBS1, WDR83, WDR59, PIK3CD, TPCN2, HOMER1, MRPL50, LMCD1, RPLP2, TBC1D32, VPS4B, GABRR2, KRT39, WSB1, PCDHB5, MICU3, TWNK, TRAJ6, ELOC, VPS8,
BCAS3, CLUH, SNIP1, TCAIM, LPL, PRR3, C19orf53, TMEM71, CBFA2T2, GPD1L, ATP2A3, ARL5B, ZNF408, EIF4A2, CCDC85C, CREB5, L2HGDH, ZBTB4, TBX3, RPL23A, HNRNPC, NDUFS2, SNX31, FKBP7, KRTCAP3,
UBIAD1, GPN3, RPP21, SPATA6L, CORO1C, INTS8, ZBED6, CCDC77, ANO2, SFMBT2, SEC16A, SLC35B2, LURAP1, CIB1, TOM1L2, ORMDL3, SIT1, SKA1, FSTL3, LRRC57, C1GALT1, TMEM245, SLX9, SELENOH, FGF21,
HSP90AB1, HECTD3, LARS2, ZFAT, RPL23, WDR41, SLC35E4, PFDN5, PRKACB, RAPGEF1, TMEM131, GREB1L, ATXN3, SLFN12, BMPR2, CDIP1, TXLNB, ULBP1, OPA3, SRP68, ZNF436, DOCK8, PDE4C, KLHL22, DNA2,
ZC3H18, LMAN2L, SLFN5, SLAIN2, MAPK12, RPL5, CXCL2, SLC49A4, WRNIP1, RBM8A, KLHDC3, BTN2A1, EIF2AK3, DUSP21, ZWINT, GXYLT2, ZNF516, ABCD4, SMIM13, RIMKLB, JPT1, EFHC1, ZNF843, GGT7, NUP107,
NOP9, SEPTIN3, TMEM248, KRT15, SH3D19, TMED10, TBX21, GPBAR1, PPP1R37, DGKH, ATP5MF, SAP18, USP24, FLII, NEMF, CHMP1B, SKIL, PIM1, NDUFA9, SLC25A48, TRIP4, VTI1B, CSNK1E, LRIG1, SPP1,
NOD1, PRSS16, NREP, PSMD11, PRDX5, IRF7, LDHB, CNTN4, RAC3, DCAF6, SUZ12, SIDT1, FBXL17, DEDD, ABHD18, MBTD1, CCNE1, ADISSP, SGIP1, ZSCAN20, SULT1A1, ARL16, JMJD6, APLF, ACOT7,
S100A2, NYX, SCLY, PARVB, ARRDC3, STX4, TBCK, DNAI3, ATG4D, TEX13C, HNRNPA3, FAM13B, EMC9, TMEM169, B3GNT7, MYCBP2, HAO2, AP2M1, AHCYL2, TBC1D17, DTWD2, CASP4, PHLPP1, SAR1B, MYO1G,
CD109, ACTR2, SRI, ELAC2, CFAP299, LRRC52, QRICH1, IPMK, LZTR1, LRRC4, CPLANE2, VDAC3, MED4, ZNF736, SF3A2, EMC3, HNRNPAB, LIAT1, RC3H2, SPRYD7, RAB40C, PCYOX1L, ZNF420, NAT10, MAML2,
PARP10, PIK3R2, ZNF627, RAD50, ARHGEF28, GSKIP, UBXN8, NGLY1, DENND6A, MSANTD4, VMAC, FBXL12, DGCR6L, GOLGA3, COG4, PRDM4, COA4, LRRC14, EPOR, SKIDA1, AP1AR, IL17C, GALNTL6, METTL15, XPO6,
UNC50, DDA1, TMEM45B, SERBP1, THY1, CYP4F8, CARMIL1, MATCAP2, CEP152, IL17B, PPP2R2A, WBP1, IDE, MCM5, SYT5, CEP83, ANXA11, B9D1, MAFG, NPLOC4, HID1, PSME3IP1, TAB3, RPL10A, CAPN10,
CD36, PIGO, NUS1, RFC5, MARVELD2, OCEL1, DDIT3, SLC25A11, DCTN1, TENT5A, ST7, RPS9, ETS1, TMED2, C19orf48P, FAR1, BCAR3, SEC23B, EXD3, NUP153, THAP7, P3H3, FDX2, GDF15, SACM1L,
UBP1, IGLV5-45, ATOSA, ILF3, MFAP3, SNRPA1, ABLIM2, LAIR1, EIF3A, GTF2IRD1, SVEP1, SPAG7, ATP6V1G2-DDX39B, MS4A7, TRIM52, WDR55, FAM161B, LOC102723971, INHBE, COA1, WDSUB1, KDM2B, IL3, ZNF768, TPGS1,
PHTF2, CCPG1, GABPB2, TMED5, MMRN1, ZZZ3, GPR137, ZGRF1, PSMD9, FITM1, IDH3B, ANG, PSMD10, PTPRS, NQO2, MFN1, TTC32, DYNLT2, DDX27, GHDC, TNRC6A, PLA2G2A, APOE, EIF1B, LRRC75B,
EPSTI1, PUS3, TAF5L, PSMA6, PTPN2, TRIM41, AHSA2P, CASC3, ELK4, TAF13, OR8D1, SMIM30, CUBN, TNFAIP8, MTRF1L, TUSC2, ASDURF, JMJD1C, LENEP, CREB1, MRPS28, CDC42BPA, CD40, TMEM126A, LRFN5,
KRT19, NR1D1, CEP70, EMC7, GTF2I, MTA3, NIBAN3, CETN3, RNF5, PELI1, OTULINL, KBTBD8, BMP4, XAB2, EGF, NXF1, PLPP7, KATNIP, TMEM14B, GTF3C3, ZNF79, NDUFA11, MCRIP2, AACS, ISX,
H2AZ2, STN1, UQCRH, TIMMDC1, RASGRP3, SLC2A11, NAGPA, SLC52A3, CNOT3, LUZP2, CRYBB3, TXNIP, ALG11, TUBB6, FKBP1A, MS4A14, MAGEH1, EIF4G3, UBE2E3, MELTF, ZBTB45, LRRIQ3, DHX40, GM2A, RTP3,
WASL, RABEP2, C22orf23, PKNOX1, CCNG2, WDR70, RUBCN, CDR2L, JPT2, TM2D1, NSUN6, ZNF629, SNAPC1, PWWP3A, SMU1, ZBTB26, SH3TC1, CAB39L, KLHL26, GLYCTK, ODAD4, TMEM59, PYGB, ETV1, DPCD,
MRPL1, CORO2B, TJAP1, NIPSNAP2, MYH10, USP8, ZNF875, UQCC6, HHLA2, VPS37B, FGF5, BLOC1S5-TXNDC5, BYSL, SMAD3, GBF1, EVI5, MCC, C17orf67, GOLPH3, PDZD7, PXMP2, MCF2L2, GTF2F1, RPL27A, ADCY3,
LENG8, EPB41, SLC41A1, APOM, PSKH2, DNMBP, TAL1, NOSIP, GALNS, PHF7, BRD3OS, TIMM17B, ZNF614, SLC25A32, ZNF487, PHTF1, ARFIP2, UBR2, TNS1, CNOT1, PGBD5, H2BC11, ALDH3A1, MARCHF2, KLHL12,
EFNA4, TMEM263, SAMTOR, MFAP1, COPA, MCCC2, SH3RF2, STMP1, LTBR, SGSM2, ADRM1, SELENOF, SETDB2, CC2D2A, HMGCR, ABI2, TYK2, MTNAP1, MRPL58, TRIM44, GPN2, KIFC1, SCG5, DRP2, FKBP5,
MRPL30, VMA12, MYRFL, CARS2, PEBP1, TMEM87A, MCM10, ZNF432, MMP9, PTGES3, TMEM179B, EXOSC4, TRMT112, CYB561, INHBA, TAF1C, REG4, RIF1, LRRC8C, COX16, ZBED8L, CHCHD5, ICAM5, PRRC2A, PSMD2,
HNRNPUL2-BSCL2, CASP10, SCOC, FMN1, TAF6L, TMEM129, TSPYL1, APOH, ZMYND19, CITED2, ZNF358, TMEM221, ZNF43, TMEM186, C17orf75, POLR2C, UBR7, MOK, DOK1, CLDN6, MTAP, CRTC3, TBC1D22B, TOR1B, CRYM,
TNIP3, CCT6B, RAVER1, PGRMC2, KRTAP22-1, HSPB1, LINS1, TTI2, ATXN2L, FANCM, AFG1L, ENDOD1, PROSER2, SYT11, STARD10, AP4M1, TRBJ2-2, FBXO11, UXS1, FKBP15, ZPR1, MOCS3, RSRC2, TNRC18, TLDC2,
MLKL, UQCC3, NDE1, AQP7, MREG, KLHL36, ATP13A3, TRAV13-1, ATP1B3, SAP30BP, TGS1, TBL2, GPHB5, SLC22A17, SYK, SS18L2, TRAJ16, HSPBAP1, TECTA, ULK2, GEMIN8, SLC27A5, CHCHD4, CRLF3, JSRP1,
VCL, LGALSL, PYHIN1, IKBKE, OSER1, NME8, TPI1, SYNC, CALHM3, TAF1A, OSBP, MYO9A, ARHGAP45, IRAK1BP1, NDUFB2, TPR, PREP, TMCC2, HYOU1, INTS3, ADAM23, IQCH, PAPLN, NWD1, RNF220,
CCDC121, WFDC3, PSMB5, DDX49, SENP8, AKAP4, PANK4, SETD5, AGBL2, DOCK8-AS1, TMCO6, GAPDHS, ENSA, PPT1, PITPNM1, ATG7, HIBADH, CDH2, LRRC58, GBP6, EDRF1, ARRDC4, CRTAP, HNRNPA0, C1GALT1C1,
RPL9, SOX4, GCKR, CSNK2A1, C2orf42, ABCD2, UBE2R2, CRACD, SEPSECS, TERF2, PRSS53, ARMH1, DAB2IP, CHRNA5, PSMB7, MND1, PROCR, COX7C, ZNF35, PDE7A, VTA1, CHCHD1, SLC31A1, ZNF552, AVPI1,
BCAP29, CD37, RHOBTB1, USP28, USP22, XKR9, TMEM42, PRR34, SMYD1, FBXW2, EBNA1BP2, SPPL3, KIAA1328, ABCG1, WDR38, HSPA13, FAHD1, SEPTIN1, DYNC2LI1, HDHD5, SECISBP2, RAB2B, SLC36A4, SUDS3, FLNA,
TUBB4B, FAM8A1, CLDN4, RPL19, EBAG9, DHX58, PSMB6, CCDC134, CEP350, RB1, SPIN2A, FAM89B, PPP1R3E, HIP1, ADAP2, PPIL6, ZBTB18, LAIR2, LRRC46, DOCK9, TCIRG1, ARF4, CTIF, ZDHHC9, DYNLT2B,
DNASE1L3, RHBDF2, SLC47A2, RPH3AL, MAP3K11, TCF7L2, TUBB, BSDC1, IGLV3-21, FTO, IPO13, RANGAP1, ZKSCAN5, STRADA, ERCC4, INMT-MINDY4, NHP2, TAF11, AMACR, OXR1, KBTBD6, RWDD1, TBC1D25, UNC13D, STAT5B,
HPX, SEC62, TBX4, ADGRE1, GDAP2, PDZD11, LDLRAD4, STRAP, MDC1, WDR11, FASN, IFI35, SNUPN, HNRNPUL2, PLXND1, THSD8, ATPAF2, TLX2, KCMF1, MYO10, DLX4, CDS2, DDR1, KLHL25, RGS6,
LENG1, MLANA, SLC38A2, CHD1, ZFAND1, PCF11, INSIG2, FTCD, TAOK1, INF2, PAAF1, ARFGEF2, SMYD2, UBXN4, PARD3B, TEX50, URGCP-MRPS24, HOXA5, PURG, MRPL43, ARPC1A, TTC39C, GGPS1, C12orf76, HBS1L,
ZDHHC18, RCOR3, ARPC4-TTLL3, YIPF5, MCM3, CSGALNACT1, FASTKD3, URM1, BCAT2, SLC26A7, SLC30A7, MAK16, STAU2, UCP2, PIEZO1, ZMIZ1, KRT25, CALR3, HNRNPF, SLC30A10, NEK6, HS6ST2, GULP1, PAFAH2, KLHL3,
NEBL, PSMA2, CPM, BPIFB1, IQANK1, ANO4, C6orf89, TRHR, FASTKD5, VPS37D, CPNE4, HMGB1, TBC1D22A, SDC3, ZNF138, MALT1, SLC39A11, PPFIBP1, PACSIN1, RNF149, GCDH, KLHL27, AUP1, NAPA, VEGFC,
FUBP3, OR5A2, ATRIP, CD68, SYSRN, CIZ1, EHD3, KRABD3, WDR93, TOMM70, PSPH, PSMA1, CCDC167, SARNP, PTPRC, CNTN1, ADAM22, GCNT3, SMAD6, PTPN23, RUFY1, SPATC1, SLC1A2, TNFAIP6, CDK5RAP3,
TET3, XPO7, SMARCA5, TSR3, TRIM29, MFSD1, FUT1, KRTAP4-5, CSNK1G3, EXTL2, MCOLN3, TPT1, DEPP1, CCDC90B, SDK2, CCNA2, NAB2, SRSF3, TRIM47, CWC27, USP36, EIF5A2, FIBCD1, SNRPA, ZNF799,
STAMBP, CFAP251, CYP4V2, KDELR1, ZNF233, UBE2G1, PPP1R14D, MAPK8IP3, POLR1A, UBE2V2, DENND2B, DENR, MAPRE3, LELP1, CENPA, PPP2R5A, NCAPH2, NHERF2, UGP2, USP15, GAA, LIMS1, CELSR3, CCT5, EIF1,
SAMD4B, PSMD5, LONRF3, PEX39, ZNF415, NFE2L1, EME2, SRRM1, GNAS, TSSK6, SNRPC, EXD2, NAA40, LRRC8D, MAPK1IP1L, ZDHHC21, CXCL8, LUZP1, ZC3H4, CIB4, DYNLT4, RTL3, ZGPAT, PRMT8, CDH7,
NCAN, BCL10, FBXO7, RFESD, OPHN1, TTC33, PDIA4, ADGRE3, RBM19, CCDC137, MAIP1, ATP10A, SNTA1, MRPL37, ARHGAP31, GID8, ANKRD39, JADE1, LINC02694, SLC25A44, PRR12, MBP, RPRD1B, SLC38A7, IRS2,
DRC7, SNAP25, SLC67A1, DBF4B, RAD54L2, PGBD4, ARMH4, GPAM, PSMD3, SLCO2B1, INKA1, CD28, FABP3, ECT2, EP400, ARHGEF2, MCM2, FMC1, PRDM2, ACP2, POU6F1, VPS26C, TCP11L2, GK, GATA3,
PSMB10, PSMG2, PAQR5, CHGA, MTOR, COTL1, AKR1B10, C1orf216, REX1BD, MAMSTR, UNK, CNDP2, ITGA5, NDUFS8, PDCL, DNAH12, MFGE8, SUSD2, SLC16A3, FOXRED1, MTFR2, RAB3D, FYN, SETD7, NOP53,
TBC1D10A, ZNF665, LSM14A, KRT31, ABHD14A, PKM, WDFY3, NEK5, DDX43, SEC22A, GCLM, PCDH9, MNT, CNTLN, NR3C2, LYZL2, KCNH4, METRN, HEXA, C3AR1, HTR5A, BUD13, RNF14, RAB4A, ZBTB32,
RAD21L1, TUBB3, NCKAP5L, SAMD13, CFDP1, FGG, MRPS7, CDKN3, EPRS1, GPX4, MED28, CEBPE, STPG1, CREBL2, ITM2C, GUSB, TM6SF1, HMGXB3, ARMC6, ZNF513, DNAL4, FPR2, SLC4A8, POT1, MACROD2,
EIF5, FANCI, SDS, ZNF326, MORN2, LPP, FNTB, AP5M1, PSTPIP1, TTC9B, HASPIN, CCL1, NME4, RPS19BP1, SOX7, MEPE, EXOC5, ERCC8, MARCHF8, ZNF837, RGS9, JTB, MAB21L3, HDAC4, TOMM5,
IFT74, PLD2, ATP2C2, SOX6, GMDS, CLUL1, RPS6KB2, IL15RA, TMEM116, ADCY7, RECQL, MYO5C, SRGAP3, YAP1, ARFRP1, NPSR1, GALNT4, PIPOX, FAIM2, CRACR2B, ZKSCAN2, ITPR2, IGKV3D-7, EMC4, PSMC4,
MYLK, UBXN7, CSTF1, ACSM3, EPC1, LZIC, ALPK2, AIF1, NF2, CYP2C18, ELF1, C2CD3, WDR53, C12orf60, SLC9A8, IQCB1, TXNDC5, OFCC1, GCNT4, MYL11, TMEM170A, PKIA, ROM1, DEPDC5, HIVEP1,
AMIGO2, TMEM102, COQ6, TMEM237, PLPP3, NCSTN, POFUT2, IFI6, PRDM15, RASGRF1, SERPIND1, HEATR1, AKR1A1, ATAD3B, SPAG9, MSL2, CAPG, DNAJC13, RDH13, PLAA, IGSF1, CCDC8, NKPD1, CYB5B, RAP1GAP2,
GDPD3, CCDC80, ABHD17B, SLC35F5, FAM228B, IKBKG, PDGFA, SLC33A1, CTTN, ZNF764, SMIM20, FAM32A, RRAS, WARS1, IFT38, IFT70A, CCDC15, BUB1B, ATP2C1, HMG20B, AFG2B, LRRC25, KIFC3, DCLRE1C, CCNI,
NECTIN4, ODAD3, UGT2B15, TRO, BICD2, MRC2, COPS6, HYKK, ARID1A, MYBPC2, STK36, ECHDC1, BATF2, SH2B3, SDF2L1, DDHD1, NDUFB1, SYNPO, ZSWIM7, IGF2BP2, IL6R, MYO1C, COQ10B, CYLD, ALDH18A1,
MAEA, ZNF554, TMEM39A, PURB, MCM7, CTNS, RPL3, TCTN1, TACC1, ZNF91, USH1C
